glycosaminoglycan binding
Candida tropicalis MYA-3404, Gene Ontology annotations

Binding to a glycan (polysaccharide) containing a substantial proportion of aminomonosaccharide residues.

Identifier: GO:0005539
Parent terms: is a carbohydrate derivative binding
Child terms with annotated genes: peptidoglycan binding (1)
Aspect: molecular function
Evidence codes: IEA electronic annotation

Genes annotated directly (1):
- ECE1 (candidalysin): enables, IEA

Further genes annotated to more specific terms (1):
SSY1
